Organism: Rattus norvegicus
Source: miEAA, MNDR mature

microRNAs (1):
- rno-miR-23b-3p

microRNA set: Burns
